GO term: protein import into peroxisome membrane
Species: Nakaseomyces glabratus CBS 138
Database: Gene Ontology annotations
Description: The targeting of proteins into the peroxisomal membrane. The process is not well understood, but both signals and mechanism differ from those involved in peroxisomal matrix protein import.
Identifier: GO:0045046
Synonyms: peroxisome membrane protein import; protein transport into peroxisome membrane
Parent terms: is a intracellular protein transport; is a peroxisomal membrane transport; is a protein localization to membrane; is a protein localization to peroxisome; is a establishment of protein localization to peroxisome; is a establishment of protein localization to membrane
Aspect: biological process
Evidence codes: ISO sequence orthology

Genes annotated directly (2):
- PEX19 (Pex19p): acts upstream of or within, ISO PMID:16978390
- PEX3 (Pex3p): acts upstream of or within, ISO PMID:16978390
